Organism: Caenorhabditis elegans
Source: WormEnrichr library GO Biological Process GeneRIF Predicted zscore
Set type: genes predicted for the term from their co-expression with genes already linked to it

Genes (200):
agef-1, T04A8.7, hipr-1, Y51F10.3, epg-5, rme-1, dhhc-8, pigk-1, slmp-1, nuo-5, max-2, W09D10.4, sec-23, farl-11, eelo-2, Y54E2A.4, vps-54, imph-1, sqd-1, eat-17, atx-2, clu-1, nprt-1, W03F9.1, pcf-11,
pifk-1A, ptpn-22, cul-3, unc-60, ilcr-2, fkb-6, daf-2, phkb-1, cars-1, Y17G7B.21, K02F3.2, ubxn-3, sly-1, vps-50, lec-1, hum-2, mnk-1, marc-6, ctps-1, erm-1, pgm-1, sec-16A.1, eat-6, rpl-4, gpdh-3,
atp-1, ipgm-1, T04C9.1, ntl-3, Y41D4A.4, sec-24.1, ears-1, rps-3A, Y75B8A.13, cand-1, cogc-4, tat-3, pod-1, aakg-1, gap-3, Y39A1A.22, tat-5, unc-11, vbh-1, dapk-1, laf-1, gly-7, kdin-1, trm-2A, gdh-1,
tag-77, eef-2, pygl-1, unc-16, mma-1, hpo-27, emb-8, nhl-2, unc-116, gcn-1, pqn-87, akap-1, cct-3, acl-8, rme-8, hsp-6, Y41D4B.4, nkb-1, pst-1, tbc-14, tars-1, aco-2, dip-2, hda-4, pipp-4P,
pitr-1, klf-1, gsy-1, sti-1, tbc-17, let-711, dhhc-7, mtm-10, par-1, tent-5, tsg-101, ret-1, ego-2, mca-3, hsp-110, ncr-1, pis-1, snx-3, cct-7, ttc-7, tsn-1, bris-1, skn-1, B0546.3, fln-1,
nxf-1, cct-8, uso-1, Y71G10AR.4, Y53F4B.18, attf-3, cdap-2, nte-1, hpo-11, scav-2, Y55B1AR.2, pld-1, lst-6, rps-4, Y38E10A.22, copg-1, egl-4, mon-2, T23B5.3, pde-2, pph-5, phkg-1, rpl-7, zyg-8, dnj-13,
rbc-2, C01F1.6, gon-2, copb-1, Y50D7A.8, larp-1, unc-53, ogdh-1, lip-1, nsun-2, gldi-2, mars-1, pyc-1, alkb-8, R06F6.8, cogc-1, copb-2, Y71G12B.13, rle-1, hum-1, cct-6, pad-1, epg-3, cls-2, cnt-1,
pod-2, hsp-90, scyl-1, rde-12, F59E12.16, bath-40, hsp-1, azin-1, R148.3, copa-1, rabx-5, plx-1, tub-2, vgln-1, cyld-1, reps-1, hecd-1, C34B4.2, chc-1, wars-1, Y59A8B.21, gyf-1, npp-9, rack-1, elo-3

Gene set: cofactor biosynthetic process (GO:0051188)
